Disease: autosomal recessive nonsyndromic deafness 21
Species: Danio rerio
Database: Alliance of Genome Resources disease annotations
Description: An autosomal recessive nonsyndromic deafness that is characterized by prelingual onset with severe to profound, stable hearing loss and has material basis in mutation in the TECTA gene on chromosome 11q23.3.
Identifier: DOID:0110479
Synonyms: autosomal recessive deafness 21; autosomal recessive nonsyndromic hearing loss 21; DEAFNESS, NEUROSENSORY AUTOSOMAL RECESSIVE 21; DFNB21
Parent terms: is a autosomal recessive nonsyndromic deafness
Evidence codes: IEA electronic annotation

Associated genes (1):
- tecta (tectorin alpha): implicated via orthology, IEA based on TECTA (Hsa)
